Gene set: ZBTB24
Species: Homo sapiens
Database: Enrichr library BioPlex 2017
Set type: proteins that physically interact with the named protein or belong to its complex
Resource: http://bioplex.hms.harvard.edu/

Genes (16):
- E4F1 (E4F transcription factor 1)
- H2AX (H2A.X variant histone)
- PPAN (peter pan homolog)
- PRR11 (proline rich 11)
- PUM3 (pumilio RNA binding family member 3)
- RBM4 (RNA binding motif protein 4)
- RPL14 (ribosomal protein L14)
- RPL7 (ribosomal protein L7)
- RPL8 (ribosomal protein L8)
- RPS14 (ribosomal protein S14)
- RPS8 (ribosomal protein S8)
- ZBTB48 (zinc finger and BTB domain containing 48)
- ZNF169 (zinc finger protein 169)
- ZNF324B (zinc finger protein 324B)
- ZNF512 (zinc finger protein 512)
- ZNF71 (zinc finger protein 71)
